Organism: Homo sapiens
Source: Alliance of Genome Resources disease annotations
Evidence codes: IEP expression pattern

Associated genes (1):
- KRAS (KRas proto-oncogene, GTPase): marker, IEP PMID:19179066

Disease: fibrillary astrocytoma
A malignant astrocytoma that is characterized as a low grade astrocytoma and has material basis in neoplastic astrocytes.
Identifier: DOID:6726
Synonyms: fibrillary astrocytic tumors; fibrillary astrocytomas; fibrous astrocytoma
Parent terms: is a malignant astrocytoma
